# TMCO6

Organism: Homo sapiens
Source: miEAA, miRTarBase mature

microRNAs (2):
- hsa-miR-320a-3p
- hsa-miR-218-5p
